Organism: Caenorhabditis elegans
Source: WormBase development annotations

Genes expressed at this stage: WBPaper00040986 (56):
- egl-5 (Homeobox protein egl-5)
- cep-1 (Transcription factor cep-1)
- ceh-43 (Homeobox domain-containing protein;Homeobox protein ceh-43)
- ceh-16 (Homeobox protein engrailed-like ceh-16)
- nhr-25 (Nuclear hormone receptor family member nhr-25)
- dsl-1 (Delta-like protein dsl-1)
- lin-26 (Transcription factor lin-26)
- sup-37 (C2H2-type domain-containing protein)
- madf-10 (MADF domain-containing protein)
- nhr-68 (NR LBD domain-containing protein;Nuclear hormone receptor family member nhr-68)
- lin-39 (Homeobox protein lin-39)
- mnm-2 (Zinc finger protein mnm-2)
- F21D5.9 (C2H2-type domain-containing protein)
- sdz-28 (BTB domain-containing protein)
- ama-1 (DNA-directed RNA polymerase II subunit RPB1)
- unc-130 (Forkhead box protein unc-130)
- tps-2 (Alpha,alpha-trehalose-phosphate synthase;Trehalose-6-phosphate phosphatase C-terminal domain-containing protein)
- pal-1 (Homeobox protein pal-1)
- alr-1 (Homeobox ARX homolog alr-1)
- egl-27 (Egg-laying defective protein 27;GATA-type domain-containing protein)
- ceh-21 (Homeobox protein ceh-21)
- dhhc-10 (Palmitoyltransferase)
- cdc-5L (Cell division cycle 5-like protein)
- nfyb-1 (Nuclear transcription factor Y subunit nfyb-1)
- elt-6 (Transcription factor elt-6)
- ges-1 (Gut esterase 1)
- ceh-6 (Homeobox protein ceh-6)
- nhr-69 (Nuclear hormone receptor family member nhr-69)
- elt-1 (GATA-type domain-containing protein;Transcription factor elt-1)
- tbx-8 (T-box transcription factor tbx-8)
- fkh-4 (Forkhead box protein fkh-4)
- saeg-2 (Suppressor of activated egl-4 protein 2)
- swsn-7 (ARID domain-containing protein;SWI/SNF chromatin remodeling complex subunit swsn-7)
- R144.3 (C2H2-type domain-containing protein)
- C50F7.5 (Basic proline-rich protein)
- attf-4 (AT hook-containing protein attf-4)
- moe-3 (CCCH-type zinc finger protein moe-3)
- cnd-1 (Neurogenic differentiation factor 1)
- myrf-2 (Myelin regulatory factor homolog 2, N-terminal)
- nhr-23 (Nuclear hormone receptor family member nhr-23)
- pgp-3 (Multidrug resistance protein pgp-3)
- glp-1 (glp-1/Notch intracellular domain)
- mab-5 (Homeobox protein mab-5)
- nhr-171 (Nuclear receptor domain-containing protein)
- die-1 (C2H2-type domain-containing protein)
- ceh-41 (Homeobox domain-containing protein)
- rbm-26 (C3H1-type domain-containing protein;RRM domain-containing protein)
- C25D7.10 (TPT domain-containing protein)
- eor-1 (C2H2-type domain-containing protein;Zinc finger protein)
- rad-54.L2 (Helicase ARIP4;Helicase ATP-binding domain-containing protein)
- gadr-1 (pseudo)
- pha-4 (Defective pharyngeal development protein 4)
- zip-8 (bZIP transcription factor 8)
- ttx-3 (LIM/homeobox protein ttx-3)
- lsy-27 (Zinc finger protein lsy-27)
- nhr-49 (NR LBD domain-containing protein;Nuclear hormone receptor family member nhr-49)

Life stage: 380 min post first-cleavage Ce
The time period encompassing the 380th minute post first cleavage at 20 Centigrade with respect to Sulston's lineage tree.
Identifier: WBls:0000491
Parent terms: is a occurrent; is a C. elegans life stage occurring during bean embryo; part of bean embryo Ce
